Gene list: RASA2
Species: Homo sapiens
Database: Harmonizome dataset Pathway Commons Protein-Protein Interactions
Description: RAS p21 protein activator 2. The protein encoded by this gene is member of the GAP1 family of GTPase-activating proteins. The gene product stimulates the GTPase activity of normal RAS p21 but not its oncogenic counterpart. Acting as a suppressor of RAS function, the protein enhances the weak intrinsic GTPase activity of RAS proteins resulting in the inactive GDP-bound form of RAS, thereby allowing control of cellular proliferation and differentiation. Alternative splicing results in multiple transcript variants. [provided by RefSeq, Dec 2014] (NCBI Entrez Gene Database, 5922)
Link: http://www.ncbi.nlm.nih.gov/gene/5922
Set type: interacting protein
Association: protein-protein associations from low-throughput or high-throughput protein-protein interaction data
Measurement: association by data aggregation

Genes (32):
- SPRY4 (sprouty RTK signaling antagonist 4)
- SPRY2 (sprouty RTK signaling antagonist 2)
- PRKD1 (protein kinase D1)
- PRKD3 (protein kinase D3)
- PDGFRB (platelet derived growth factor receptor beta)
- PRKCG (protein kinase C gamma)
- PRKD2 (protein kinase D2)
- UBC (ubiquitin C)
- PRKCB (protein kinase C beta)
- RRAS2 (RAS related 2)
- RRAS (RAS related)
- MRAS (muscle RAS oncogene homolog)
- PDGFA (platelet derived growth factor subunit A)
- PRKCZ (protein kinase C zeta)
- PRKCD (protein kinase C delta)
- NRAS (NRAS proto-oncogene, GTPase)
- RERG (RAS like estrogen regulated growth inhibitor)
- PRKCI (protein kinase C iota)
- GNA12 (G protein subunit alpha 12)
- SPRY3 (sprouty RTK signaling antagonist 3)
- PRKCQ (protein kinase C theta)
- AKT3 (AKT serine/threonine kinase 3)
- AKT2 (AKT serine/threonine kinase 2)
- PRKCA (protein kinase C alpha)
- AKT1 (AKT serine/threonine kinase 1)
- PRKCH (protein kinase C eta)
- HRAS (HRas proto-oncogene, GTPase)
- RAB11B (RAB11B, member RAS oncogene family)
- PDGFB (platelet derived growth factor subunit B)
- PRKCE (protein kinase C epsilon)
- PDGFRA (platelet derived growth factor receptor alpha)
- SPRY1 (sprouty RTK signaling antagonist 1)
